Organism: Schizosaccharomyces pombe
Source: Gene Ontology annotations
Aspect: molecular function
Evidence codes: IDA direct assay

Genes annotated directly (3):
- imp2 (F-BAR domain protein Imp2): enables, IDA PMID:26776521
- ksg1 (serine/threonine protein kinase Ksg1): enables, IDA PMID:15249580
- syt22 (guanyl-nucleotide exchange factor): enables, IDA PMID:15249580

GO term: phosphatidylinositol-3,4,5-trisphosphate binding
Binding to phosphatidylinositol-3,4,5-trisphosphate, a derivative of phosphatidylinositol in which the inositol ring is phosphorylated at the 3', 4' and 5' positions.
Identifier: GO:0005547
Synonyms: PIP3 binding
Parent terms: is a anion binding; is a phosphatidylinositol phosphate binding
